RIPK3 (receptor interacting serine/threonine kinase 3)
Homo sapiens, KEA3, BioGRID 2021 library

Content: binding partners from BioGRID

Interacting proteins (38):
- AMY1C (amylase alpha 1C)
- BIRC2 (baculoviral IAP repeat containing 2)
- BIRC3 (baculoviral IAP repeat containing 3)
- BUB1B (BUB1 mitotic checkpoint serine/threonine kinase B)
- CASP8 (caspase 8)
- CDC37 (cell division cycle 37, HSP90 cochaperone)
- CTNND1 (catenin delta 1)
- DAXX (death domain associated protein)
- EPHA4 (EPH receptor A4)
- FADD (Fas associated via death domain)
- FKBP4 (FKBP prolyl isomerase 4)
- FKBP5 (FKBP prolyl isomerase 5)
- GBE1 (1,4-alpha-glucan branching enzyme 1)
- H1-5 (H1.5 linker histone, cluster member)
- HELQ (helicase, POLQ like)
- HSPBAP1 (HSPB1 associated protein 1)
- IL24 (interleukin 24)
- INPP5K (inositol polyphosphate-5-phosphatase K)
- MLKL (mixed lineage kinase domain like pseudokinase)
- NME8 (NME/NM23 family member 8)
- PELI1 (pellino E3 ubiquitin protein ligase 1)
- PRKN (parkin RBR E3 ubiquitin protein ligase)
- PTPRK (protein tyrosine phosphatase receptor type K)
- PYGL (glycogen phosphorylase L)
- RFX6 (regulatory factor X6)
- RIPK1 (receptor interacting serine/threonine kinase 1)
- RIPK3 (receptor interacting serine/threonine kinase 3)
- SRPK2 (SRSF protein kinase 2)
- STIP1 (stress induced phosphoprotein 1)
- TICAM1 (TIR domain containing adaptor molecule 1)
- TLE6 (TLE family member 6, subcortical maternal complex member)
- TMEM44 (transmembrane protein 44)
- TNFRSF1A (TNF receptor superfamily member 1A)
- TRAF2 (TNF receptor associated factor 2)
- UTP11 (UTP11 small subunit processome component)
- XIAP (X-linked inhibitor of apoptosis)
- ZG16B (zymogen granule protein 16B)
- ZSCAN20 (zinc finger and SCAN domain containing 20)
